Autosomal recessive cerebral atrophy ORPHA:363969
Homo sapiens, Enrichr library Orphanet Augmented 2021

Set type: genes associated with a disease
Resource: http://www.orphadata.org/

Genes (101):
ABO, AC069513, ADGRF1, AGR2, AGR3, ARHGEF38, ATP10B, ATP2C2, B3GNT3, BARX2, BCL2L14, BCL2L15, BICDL2, BSPRY, C1orf116, C1orf210, C6orf132, C9orf152, CAPN13, CAPN8, CDH1, CEACAM5, CEACAM6, CEACAM7, CHP2,
CLCA4, CLDN4, CXCL17, DUOX2, EHF, ELF3, ERN2, EXPH5, FAM3D, FRK, FUT2, FUT3, FUT6, FXYD3, GCNT3, GGT6, GJB4, GPX2, GRHL2, ILDR1, ITGB6, IYD, KLK10, KLK11, KLK12,
LCN2, LIPH, MAB21L4, MACC1, MARVELD3, MPZL2, MROH3P, MUC2, MUC20, MUC4, NECTIN4, OVOL1, PIGR, PLA2G4F, PLEKHS1, POF1B, PROM2, PRR15L, PRRG4, PRSS22, PRSS8, PTK6, RAB25, RASSF6, RBBP8NL,
RNF223, S100A14, SACK1E, SACK1F, SCNN1A, SERPINB5, SH2D3A, SLC44A4, SLC52A3, SLC5A1, SLC6A14, SLC6A20, SMIM22, SMIM31, ST6GALNAC1, STX19, TMC4, TMC5, TMEM238L, TMEM45B, TMPRSS2, TMPRSS4, TRIM31, TSPAN1, TTC22,
UGT1A10
